# TG(20:4(5Z,8Z,11Z,14Z)/22:4(7Z,10Z,13Z,16Z)/22:4(7Z,10Z,13Z,16Z))

Organism: Homo sapiens
Source: Harmonizome dataset HMDB Metabolites of Enzymes
Set type: metabolite
Association: protein-metabolite associations by manual literature curation
Measurement: association by literature curation

Genes (34):
APOA1, APOA4, APOA5, APOB, APOC3, APOE, CD36, CEL, CES1, CETP, CPT1A, CPT1B, CPT2, DGAT1, DGAT2, LIPA, LIPC, LIPE, LIPF, LIPG, LPL, MGLL, MOGAT1, MOGAT2, MOGAT3,
MTTP, P4HB, PLB1, PNLIP, PNLIPRP1, PNLIPRP2, PNPLA3, PNPLA4, SLC27A1

Link: http://www.hmdb.ca/metabolites/HMDB54245
